GO term: NADP+ catabolic process
Species: Schizosaccharomyces pombe
Database: Gene Ontology annotations
Description: The chemical reactions and pathways resulting in the breakdown of nicotinamide adenine dinucleotide phosphate (NADP+), a coenzyme that interconverts with its reduced form, NADPH, in many redox and biosynthetic reactions.
Identifier: GO:0006742
Synonyms: NADP (oxidized) catabolic process; NADP (oxidized) catabolism; NADP (reduced) catabolic process; NADP (reduced) catabolism; NADP breakdown; NADP catabolic process
Parent terms: is a purine nucleotide catabolic process; is a NADP+ metabolic process; is a pyridine nucleotide catabolic process
Aspect: biological process
Evidence codes: IBA biological aspect of ancestor

Genes annotated directly (1):
- SPOM_SPBC1778.03C (NADH pyrophosphatase): involved in, IBA
